cell surface receptor signaling pathway via JAK-STAT
Xenopus tropicalis, Gene Ontology annotations

A cell surface receptor signaling pathway in which ligand binding causes the receptor to dimerize, bringing the receptor-associated JAKs into close proximity. The JAKs then phosphorylate and activate each other on tyrosine residues.This leads to the activation of associated STAT protein, causing the STATs to dissociate from the receptor, translocate to the nucleus. The pathway ends with regulation of target gene expression by STAT proteins.

Identifier: GO:0007259
Synonyms: JAK-STAT signal transduction; receptor signaling pathway via JAK-STAT
Parent terms: is a cell surface receptor signaling pathway via STAT
Aspect: biological process
Evidence codes: IBA biological aspect of ancestor; IEA electronic annotation

Genes annotated directly: acts upstream of or within, IEA (6):
ifnl3, ifnl3.4, LOC100329164, LOC101734074, LOC101734966, tyk2

Genes annotated directly: acts upstream of or within, IEA | involved in, IBA (5):
jak3, stat1, jak1, stat4, jak2

Genes annotated directly: involved in, IBA (7):
- LOC116407635 (cardiotrophin-2-like)
- stat6 (signal transducer and activator of transcription 6)
- stat2 (signal transducer and activator of transcription 2)
- stat3 (signal transducer and activator of transcription 3 gene 1)
- stat3.2 (signal transducer and activator of transcription 3, gene 2)
- clcf1 (cardiotrophin like cytokine factor 1)
- stat5b (signal transducer and activator of transcription 5B)
